Set: Reticulocytosis
Species: Homo sapiens
Database: Harmonizome dataset DisGeNET Gene-Phenotype Associations
Description: An elevation in the number of reticulocytes (immature erythrocytes) in the peripheral blood circulation. (Human Phenotype Ontology, HP_0001923)
Link: https://www.disgenet.org/browser/0/1/0/C0206160
Set type: phenotype
Association: gene-phenotype associations curated from genetic association studies
Measurement: genetic association by data aggregation from genome-wide association and other genetic association studies

Genes (40):
- ABCB6 (ATP binding cassette subfamily B member 6 (LAN blood group))
- ABCG5 (ATP binding cassette subfamily G member 5)
- ABCG8 (ATP binding cassette subfamily G member 8)
- ADAMTS13 (ADAM metallopeptidase with thrombospondin type 1 motif 13)
- ANK1 (ankyrin 1)
- CASK (calcium/calmodulin dependent serine protein kinase)
- CASP10 (caspase 10)
- CDAN1 (codanin 1)
- CDIN1 (CDAN1 interacting nuclease 1)
- CFH (complement factor H)
- CFHR1 (complement factor H related 1)
- CFHR3 (complement factor H related 3)
- CLCN7 (Cl-/H+ antiporter 7)
- EPB41 (erythrocyte membrane protein band 4.1)
- EPB42 (erythrocyte membrane protein band 4.2)
- FAS (Fas cell surface death receptor)
- FASLG (Fas ligand)
- G6PD (glucose-6-phosphate dehydrogenase)
- GATA1 (GATA binding protein 1)
- GCLC (glutamate-cysteine ligase catalytic subunit)
- GYPC (glycophorin C (Gerbich blood group))
- HBB (hemoglobin subunit beta)
- HK1 (hexokinase 1)
- KCNN4 (potassium calcium-activated channel subfamily N member 4)
- KLF1 (KLF transcription factor 1)
- NHLRC2 (NHL repeat containing 2)
- PARK7 (Parkinsonism associated deglycase)
- PFKM (phosphofructokinase, muscle)
- PGK1 (phosphoglycerate kinase 1)
- PIEZO1 (piezo type mechanosensitive ion channel component 1 (Er blood group))
- PKLR (pyruvate kinase L/R)
- PRKCD (protein kinase C delta)
- RASGRP1 (RAS guanyl releasing protein 1)
- RHAG (Rh associated glycoprotein)
- SEC23B (SEC23 homolog B, COPII component)
- SLC2A1 (solute carrier family 2 member 1)
- SLC4A1 (solute carrier family 4 member 1 (Diego blood group))
- SOD2 (superoxide dismutase 2)
- SPTA1 (spectrin alpha, erythrocytic 1)
- SPTB (spectrin beta, erythrocytic)
